# CEFAMANDOLE NAFATE

Organism: Homo sapiens
Source: Probes & Drugs

Targets (7):
- MRDA: inhibitor; drug target
- FTSI: inhibitor; drug target
- MRCA: inhibitor; drug target
- DACC: inhibitor; drug target
- DACA: inhibitor; drug target
- MRCB: inhibitor; drug target
- DACB: inhibitor; drug target
